Organism: Mus musculus
Source: Gene Ontology annotations
Aspect: biological process
Evidence codes: IBA biological aspect of ancestor; IEA electronic annotation; IMP mutant phenotype; ISO sequence orthology; ISS sequence or structural similarity

Genes annotated directly (9):
- Nae1 (NEDD8 activating enzyme E1 subunit 1): involved in, IEA; ISS; ISO
- Nedd8 (neural precursor cell expressed, developmentally down-regulated gene 8): acts upstream of or within, ISS PMID:10500095; ISO PMID:9353319 | involved in, IBA; ISO; IEA
- Rbx1 (ring-box 1): involved in, ISS; IEA; ISO
- Rnf7 (ring finger protein 7): involved in, ISS; IEA; ISO
- Rnf7l (ring finger protein 7 like): involved in, ISO
- Trim40 (tripartite motif-containing 40): involved in, IEA; ISO
- Uba3 (ubiquitin-like modifier activating enzyme 3): involved in, IEA; IBA; ISO
- Ube2f (ubiquitin-conjugating enzyme E2F (putative)): involved in, IMP PMID:19250909; IBA; IEA; ISO
- Ube2m (ubiquitin-conjugating enzyme E2M): involved in, ISS; IBA; IEA; ISO

GO term: protein neddylation
Covalent attachment of the ubiquitin-like protein NEDD8 (RUB1) to another protein.
Identifier: GO:0045116
Synonyms: RUB1-protein conjugation
Parent terms: is a protein modification by small protein conjugation
